Organism: Homo sapiens
Source: ENCORI (starBase), predicted sites supported by Argonaute CLIP-seq

Targets (1581):
CRYBG3 PI4KB ZSWIM4 WASHC2A BCAT1 GOSR2 CRKL HLTF PDE3B RRAGC TSPAN14 NACC1 AC244197.3 KLF11 CCND2 ST14 STARD3 TNFRSF21 OSBPL5 ZFP91 HSPA4 TSPAN5 VPS26A PDE2A FIGN
JAK1 MTDH CD274 FBXL14 BTF3L4 TMEM97 TSC22D1 KREMEN1 PPP2R2C DNAJA2 VEZF1 SNX9 XPNPEP3 MCFD2 DICER1 EPHA2 MBNL3 CEP55 MTMR12 PANK3 UBE2Q1 PPP2R3A IGF1R HMGXB4 GPRC5B
GCNT2 LTAP1 PAXBP1 ANKS6 FSD1 NSD2 DDI2 ZKSCAN5 AL031708.1 PGRMC2 PPFIBP1 PRPF40A SPRYD7 MAFG PCSK6 ATP9A CNOT6 SCLY WIPF2 CPLX2 PIGA YIPF6 TXNDC5 GPC1 BCL7A
CDC42BPB ZFP90 KPNA4 DPP8 PIGY EHD2 CYTH1 YPEL1 ACTG1 EEA1 NPM1 ZNF763 ZNF564 MMP15 SEPTIN8 POFUT2 G6PD PLEC SIK1 RAB5A ADGRL4 MFSD12 RGS16 B3GAT3 VPS35
CHPT1 ATG9A RIC8A SORL1 GSE1 CDC14B C3orf52 YEATS4 ATXN3 STK4 SUN1 ZDHHC8 TMEM164 STX2 FAM53C GON4L ZNF410 CHST10 TNRC6B SESN2 GIT1 NUAK1 HOPX ETS1 ZNF180
ZCCHC24 GNS ADCY6 FOXK1 SEPTIN11 PREX1 ZFP2 ATP8B2 BCL2L11 ATRNL1 JKAMP DDX21 PDE4D TSPAN3 EFNB2 IGF2BP1 COX10 DGCR2 AKT2 ZMIZ1 TYMS CLK2 SLC25A13 SESN1 SLC9A8
ZBTB33 AP2B1 BTBD3 FZD6 KDM1B SH2B3 COG5 ZNF562 ITGA3 BCAP29 AL353671.1 LSM14B NDRG1 CEP85L NDUFA13 PRSS8 LASP1 PPIL4 PITHD1 PDZD8 EMC10 SLC12A9 URM1 SULF1 CTDSP1
GTF3C1 MBNL2 ART3 BTLA SYNM CPD RGS5 DNAJC13 EPS15 ST6GALNAC6 MAP2K4 SEC61A1 CDK5R1 BSG C8orf88 CHD3 CDCA4 CAPRIN1 ZNG1A RALBP1 EXTL3 SP1 SLC24A2 MFHAS1 CHD7
CBX2 SAMHD1 UBE2L3 EIF3B GRPEL2 LSM11 PLAU RBM24 PPRC1 PRKCA FAM241A TACSTD2 JOSD1 ZNF384 SOS2 MYRF TAX1BP1 TSR2 PPME1 PHC2 IBA57 AC010422.6 AC002310.4 DCBLD2 GBP1
LONRF2 GALNT10 BHLHE40 ZNF687 FLT1 MICAL3 PRKAB2 ZNF598 TEX261 FNBP1 SUV39H2 GPBP1L1 RNF217 VASH1 ARHGEF12 JAM3 AL049844.1 GPD2 CPSF6 MRPL12 ATP6V0E2 RTL8C NIPSNAP1 KIF1A NRIP1
IGFBP5 ZNF714 SLC5A3 TRIM11 KDM3B SUCLG1 GPATCH2L GPRC5A GPS1 ADNP MRPL58 EFNA4 NUFIP2 ERLIN1 TATDN2 MBIP KLF12 ARHGDIA USP38 RXRA TFG LIN28B CHEK1 MAML1 IFNAR1
CNIH2 MUC3A SIN3A FHDC1 DHCR24 PPP2R1B ACVR2B DHCR7 LNPK ZNF202 TF JAG1 SELENOI RALA COL1A1 ACLY RNF4 CD93 VPS13C MRPL9 PRKAG2 NCBP3 FZD4 BLCAP DUS4L-BCAP29
NIPA1 SLC44A1 ABHD17C HLA-DQA1 CNBP DENND6A SLC35B3 EFR3A ACVR1B PFAS MEF2D PRR11 ABHD10 F2R SNX5 LPGAT1 MSL1 SNX10 TMX2 FAM169A TMEM80 MOB4 DST CSNK1D GSK3B
PYGL ABI2 ZNF24 RBM33 DDX17 ARHGAP29 SCCPDH ZNF614 RNF123 ILRUN LIMCH1 ITPRIPL2 MALT1 AL441992.2 TRIM2 CERK FXN ASAP2 RRM2 MAPRE1 ATXN2L DCP1A AHNAK2 KIT SYNJ2
TBC1D13 AL033529.1 NAB1 MAPK9 TBL1X CNN2 PLOD1 NUP210 ZNF778 SUCO ARPP19 ANKRD13C PEAK1 BCAM METAP1 SLC35H1 WNT5A NAT1 CORO1A CCDC85C SLC35A4 MPRIP HOXC6 TMEM63B PREP
SLC16A1 TMEM135 ACOX1 PHTF2 SFPQ SLC31A1 HDDC2 RANBP1 GPN2 COL5A3 HOXA3 CCNA2 UNC119B TANC2 GRIA2 IRF2BP2 HIC2 EDEM1 FBXO10 GNAI1 MECP2 STK35 TMUB1 COX6A1 ZCCHC14
GALNT4 TSPAN6 MAP3K11 DCTN4 AQP3 CALU CACUL1 SNAP29 ACAP2 LCLAT1 FUBP1 NAPB CLOCK KRT8 UBE2O USP24 ERMP1 NCAM1 NCR3LG1 HMGA2 VASH2 CDC37 CMPK1 ZBTB47 TMEM43
GOLGA3 SLC20A1 AFTPH ID1 PEG10 TBL1XR1 YAP1 LARP1 ZNF385A TMPO PLXNA2 SRSF1 RNF213 CENPO PLXNA1 COMT LINGO1 NCOR1 VEGFA SLC2A1 PTPRN POLR1B ZNF12 SMC4 SMARCC2
RPLP0 CDKN2AIP ACTR8 ZCCHC2 RBM23 MBNL1 TM9SF3 HYOU1 DENND4B SEC16A TOM1L2 RPL37A PCDH1 MRTO4 ZNF544 B4GAT1 SLC35B4 RPS6KA2 ECE1 ARL6IP6 CECR2 MON1B NDUFS5 ERC1 EPB41
CZIB CXCL1 KIFC2 TGFB2 CUL4B EIF1AX SECISBP2L TXNRD1 PPM1L GNL3L PLD1 PI4KA AMD1 SOX4 DCLRE1B ZBTB5 CLASP1 HACD3 WDR1 MMP2 FADS1 RELA BROX CLPB HTATIP2
H2AZ2 NCEH1 ZHX3 SEC22C H2BC5 HOXB6 SPRED3 SRSF2 C1QTNF6 UBE2Q2 NFIL3 NECAP1 NSMF NRP1 CAV1 POFUT1 U2SURP PHF2 CAD EXOC8 CNR1 GATD1 PPM1F CLDN4 HMGCS1
ARL8B BLOC1S5-TXNDC5 ANAPC5 NPEPPS PHC3 UNKL GTPBP1 AGO1 MED13L MX1 CELSR1 STK24 PLEKHB2 LARP4B NCS1 ZNF689 AGO4 FAM76B GRHL2 MARK1 GATAD2A LDOC1 ADM2 GLYCTK MRPS23
ZNF573 GPR180 ZNF512B PDPK1 OSBPL8 SUSD6 HDAC7 EPB41L3 MRPS35 JUNB CBX3 KANSL1L GLYR1 AUTS2 USP46 ZFC3H1 IPO8 ATP6V0A1 KIAA1549 ADIPOR1 CANT1 ZNF266 RTL6 IDS TMEM184C
SH3KBP1 ARHGAP5 BAG1 HSPB1 SDHAF2 ARRDC2 PAN3 BEND3 CAV2 ATP2B2 SURF4 YWHAG RAB11FIP4 CEMIP2 NDST1 GIGYF2 HMGA1 SHCBP1 TSPAN9 TMEM245 SLC6A15 KDELR1 ZNF35 PPIB SHANK3
CEP120 ARSB TAF5L PTAR1 MLLT10 MAPK8IP2 PAFAH1B1 FBXO41 ILF2 PIGN POLR1E NBEAL2 MFSD6 PGR PTPN12 UBR3 DYNLL2 TSC22D3 SLC19A2 RFX7 ABCC5 SLC38A7 PKDCC CLDN6 ARFRP1
CD200 LTBR USP8 PFKFB3 ZNF84 SMPD4 BCORL1 AC068946.2 FURIN RPL30 TXLNG GLIPR1 SLC25A25 ZBTB46 RDX TERF2 ZNF516 OCRL ST3GAL4 PTK2 CBX6 MATCAP1 PPM1B NUP50 ST3GAL6
TXNDC12 STK38L FXR1 TMEM259 CSRNP2 EFS ENG MARF1 SMARCA2 SLC35F2 DDX3X MED22 MMS19 ARPC5L MCM4 PCYOX1 PRP4K SGTB CREBZF UBE4B ANKRD1 MAP2K7 SLC7A5 APMAP UBR1
RAB5B MYLIP CLIP1 GNG5 KLF9 RAB11FIP1 DCUN1D2 TMEM127 SLC25A44 SACS DNMT3B MIER3 PURB NOTCH3 ZNF620 SH3BP5L UHMK1 MAVS DUSP18 CYB561D2 KCTD2 POC1B-GALNT4 SMAD3 ZNF700 SSR3
SEMA4D ACD SLC35F1 NFIC SPHK2 FAM234A S1PR1 ALKBH5 UBL5 MVB12B IVNS1ABP RGMB ACVR1 SRF DERPC PTPN21 PHYHIP XPO4 HDGF ZYG11B HM13 SLC23A2 ZWILCH SOX5 EXOC7
RNF26 ZBTB20 NPC1 DLGAP4 ARIH1 DCAF17 P2RX7 CCR7 WDR82 RAD51C STK40 AC018809.3 JCAD LIMD2 HOXA11 PHACTR2 CTSZ DHX33 ARHGAP12 TET2 CD59 CTSF NACC2 ZNF226 ZDHHC18
EP300 EBP SIRT1 MAFK CACNB2 SMARCE1 ZNF555 ZNF559 UCK1 SLC7A2 ZNF773 RAD23B UBE2S SGCB DTNA SPOPL TIMMDC1 PARD6B NFKBIE TUBB6 MED4 CEP44 ZNF140 KDM6B VPS37C
WAPL MRPL28 GANAB MFN2 MYH9 APH1A UBE2F-SCLY ARRDC3 IL1RAP MYO18A MYBBP1A FOXJ3 ZNF704 TRAF7 SNRNP48 RIGI ENAH CCSAP LRRC61 RETREG2 ZBTB44 ATOSB AP2A1 JMY YARS1
ADGRL1 KCTD21 SS18L1 TMEM200B DLST NECTIN1 TCERG1 MAPK14 NAA30 RASSF3 LDLR COLGALT1 RAB12 MRPL14 LCOR FBP1 CREB3L2 ZNF776 FBXL18 ZNF107 IMP3 KPNA6 CLTC ACP2 HIF1AN
IRF9 DUSP10 RNF157 ANO5 PHB1 CDCA5 EZH1 COA1 SH3PXD2A TRAK1 CREB3L1 LUZP1 TSPO BNIP3L ZKSCAN8 ELK3 EWSR1 PTPN9 SS18 PKM AFF1 ZNF780A R3HDM2 ARAF TMEM123
SCAMP1 OTUD5 THUMPD3 APOA2 LHFPL2 RAB10 MIDEAS SLC25A37 UCHL1 ILF3 ZNF669 ARMH3 RHOBTB1 CBX1 ATG14 RAB40C MEF2A AL157935.2 NOTCH2 PDCD4 GTF3C4 APPBP2 GRK3 FAM32A GMEB1
PBXIP1 SETD7 AP1G1 ITPRIP SCARB2 COL5A1 CEBPA TTL FSTL4 AC131160.1 RBM47 CDCA7L TRIM65 YKT6 ANTXR2 PUM1 NLK KLHL23 PTGFRN PHACTR4 PRTG PRAG1 SLC25A23 SFXN1 NAA15
TSPAN13 ABCA1 IL6 PC ZNF808 CDH2 AC005520.1 AKAP1 LYSMD3 PIK3C2A KHNYN IGF2 RBBP4 ALDH1A2 EXTL2 PPM1A TP53INP1 ARHGAP19 ZNF652 NQO1 SMARCD1 AKAP13 DAG1 MAP3K9 APAF1
FYCO1 SOCS5 KMT2E AEN CNOT9 ZBTB14 GLE1 MIDN HSPA5 ZNF747 TBC1D5 RASSF2 RAP1A RABIF CYB5B GYS1 ATP6V1D VPS37B THSD4 STX6 CYREN LIFR C1RL REPS2 COL8A1
AC073508.2 SNN GRB2 TTC3 FOXD2 CPOX CLSTN1 SURF6 FBXW11 PHF12 WASL SH3BP4 ANK2 TMEM248 ZSCAN25 BMF CERS5 SNTB1 PRPF3 RABGAP1 OSBP2 ELOF1 GATM KIF11 RAB31
KPNB1 AGAP1 DPYSL2 GNA13 WDTC1 PIGS MYCBP LEPROTL1 PKN3 UBE3C ZNF609 MAPK1IP1L CRELD1 PLA2G15 TFPI STARD7 WDR45B VPS26C TEX2 ITGA6 C6orf120 B3GALNT2 ATP13A2 RAB22A C5orf24
DHRS2 ANKRD50 C8orf33 CBX5 DAZAP1 ZNF850 SRSF6 CACNA2D2 MOSMO ADAT2 CRNKL1 KDM6A GFM1 SUMF2 SMAD5 RPN2 TMBIM1 TMEM168 ZNF195 ZNF547 AL445685.3 USPL1 IGFBP6 SNTB2 UBXN2B
BRAT1 MAB21L1 GLO1 VAMP4 CTSL TFAP2A OPA3 VTI1B HIPK2 PRKAR1A SMC1A PPP6R3 AGPAT5 RFC1 RAB21 NEMP1 FNDC3A ZNF468 YOD1 FAM222B SERBP1 ERAP1 TERF1 FDFT1 PLAGL2
TMEM131L TTPAL EIF5B PDE7A AP003108.2 PAFAH1B2 ABCD3 SERINC3 MAP1B MTMR3 C1GALT1C1 SLC24A3 EIF4H CARNMT1 WBP11 AKAP11 MAL2 RBM12B RNF11 ROGDI KRT80 CCT6A GUCD1 HOXA10 SLC7A11
MRPL49 MEX3B MAP3K5 RFC5 CADM1 DDHD2 ELMO1 ADAM22 S100A16 PPP1CC AP1S2 COPB2 MKLN1 TIMCC HEG1 ZNF430 ZBED4 HECTD3 VGLL3 CXCL6 TNPO2 TRIM71 CD276 ABHD14B CNPY2
KDM2A SMCR8 TSKU TBC1D22B RUNX1T1 HIRA SAPCD2 TMEM9 MLC1 LXN NECTIN2 BRD4 LPL UBE2G1 RAB7A LMAN2L POFUT3 CASP2 GCFC2 DAP DIAPH1 CDK13 C19orf12 ASAH1 AC015813.2
ANKRD52 CDC7 MATCAP2 TBC1D8 HK1 AHCYL2 TSN KLHL18 E2F3 CCDC71L UNG NUCKS1 SF1 SUN2 ARHGEF17 PODXL MPDZ ZKSCAN1 OGA PICK1 PIP4K2A CHTF8 ZNF124 INO80D IGF2BP3
CHGA NT5E EPDR1 CLSTN3 MICALL1 MAPRE2 PROSER1 ARID5B UAP1L1 ASPH DCAF8 ZBTB18 NFYA EDC4 MARK3 CLCN3 RANBP2 ARRB1 ASB6 AC022384.1 HIF1A RGL1 EIF2AK1 CLIC4 NUDT5
PLSCR4 ARID2 SH3BGRL3 RCHY1 JPT2 URGCP RCC2 SLF2 MGAT4B ARPC1A SIK3 ABLIM1 USP14 NFE2L1 NCSTN BET1L PSAP INSIG1 ZNF441 SLC35E1 CALM1 LAMC1 RFFL NF2 UPF1
MSL2 AMOTL2 RER1 CYB561 NR1D2 BCL9L MBLAC2 TUBA1C LMO4 C6orf89 BGN TAOK1 DERL2 ZNF561 MTMR6 NR2C2 ASPNAT BACH1 HDAC1 PALS1 MAPRE3 DMRT3 VASP ZNF791 NHEJ1
SLC35F6 FBXO28 CCBE1 H2BC21 RAC1 ELAVL1 CCDC120 CSF3 AREL1 RAB1B CCN2 UBXN4 GMFB CALM3 MAP6D1 PBRM1 AC004922.1 TASOR TIMM17A C11orf68 CEP170B FBRS SLC27A4 PLK3 GRK2
KIAA1217 LARP4 ABAT OSTM1 RBL1 TMEM267 AC132217.2 ZBTB8A PPP6C ATG4D ARHGAP21 EPAS1 MTHFR MXI1 FUT9 RBFOX2 SNAPIN TRIB3 TRIL PLEKHF2 AGPS MAPKAPK3 DES BLTP1 RAP2A
TRAPPC10 MAPK10 NAA40 LIN7C SAT1 ZNF439 SLC1A4 HK2 ELF3 TET3 PPIL2 NPLOC4 YY1AP1 ENDOD1 NAV1 GPRIN3 DYRK1A SHOC2 MAPK1 LUC7L3 MARK4 PDXDC1 BAZ2A CNOT6L SLC6A9
AGPAT3 NDEL1 NRBP2 TMX4 ARHGAP35 KCTD16 MLEC CYP51A1 PTPRJ ZDHHC16 PPP1R9A SCAF11 ARSK SMARCAD1 DEK POGK UBE2R2 SLC9A1 SLC71A1 SLC39A13 MCAM DCAF10 RPL15 HECTD1 CNNM1
CENPX DEPDC1B BBC3 B4GALT5 CLCN7 GOLGA7 TMED5 SPIN1 TAF9B HHIP ALS2 MTMR9 UBAP1 MINK1 RHEBL1 KAT7 RPS6KA3 H6PD MOB1B WIPI2 KCNAB1 ELF4 DCTN2 YPEL5 USP37
TCEA1 TRIM62 ATF6 OGFOD3 RIMS4 TRIOBP MAP3K3 PM20D2 MRAS S1PR2 WDR76 SMIM13 PXN SERPINE1 ZNF589 TEAD1 CTDSP2 STX3 CDKN1B SLC16A2 NDUFS2 CDH1 CRAMP1 ZNF91 RNF41
FAM53B PYGB RHEB ITGA8 EIF4G2 SMC5 GLUL ATP1B3 RIT1 METAP2 BTG2 DPP9 UBP1 ISCA2 HYCC2 PIGB MAN1A2 ZNF419 ZNF621 ESYT1 CRTC3 MXD4 SLC38A2 POM121C XPOT
UBN2 IFFO2 UCN2 SPOUT1 GOSR1 NPAS2 FGF2 ANK3 EEIG1 USP47 IGDCC3 IGFBP7 ARL6IP1 EIF4EBP2 LRRC14 MAGT1 ATXN7 CDH5 BRPF3 RAD21 C22orf39 COL12A1 PLXND1 ZNF264 CHIC1
HNRNPF IP6K1 TUBG1 AC118553.2 MAP4K3 HIGD2A ZNF211 TEF SGSH WHAMM NHSL3 SEC24C ROCK1 TOR1B PYURF SCD APPL1 WDR6 SLC1A5 DDN NTN1 VPS29 SCD5 ZBTB42 KCTD12
NAGK PPP2R1A SDCBP TPMT DCAF7 CDKN1A POLR1G KLK6 VCL CHCHD7 SEPTIN9 ZDHHC21 MTPN SLC7A14 PGAP6 MAX TRIM25 CASP9 SPINDOC M6PR AAK1 ARCN1 DGKD WEE1 GPX3
SLC16A14 RTN3 CFL2 SERPINB9 CALCOCO1 OAS3 CRIM1 ZDHHC9 SLC13A3 CTU2 PREPL CDC25A GPATCH4 ARHGAP33 ETS2 AL136295.5 ARIH2 ALPK3 PMP22 GNPTAB HEATR3 MRPL19 MNT ZNF319 CNIH4
SPTBN1 ONECUT2 MTMR2 TACC1 AC008758.1 ZMAT2 ARHGAP1 PHF6 CAP1 SLC6A6 REV3L ATAD3A NFYC DNAJB1 VAMP3 PPFIA1 MRRF PON2 ARHGAP17 CAMSAP2 COL19A1 NCOA2 PNPLA6 RSPRY1 PTPRU
AGGF1 GOT2 ZNF765 RLIM BTBD7 RIMOC1 RUNX1 UBL3 SH3BP2 SPRYD3 IFIT2 MIEF1 FADS2 LRATD2 ARID1A KLHL31 EDC3 CD83 ABL2 TUBA1B HTT METTL2A MAFB MTURN TRIO
RBSN OTUD4 ENSA ZNF709 PTPN11 SEC11A ATRX FRY SKIDA1 ARPC4 SF3B3 PITPNB THRAP3 ZNF14 AFG3L2 ZNF480 FOSL2 RGS10 CERS6 ABHD13 TNRC6A MBD3 ZNF641 CLCN4 C21orf91
LZTR1 MN1 PACS1 NOTCH1 COL4A2 SLC39A9

microRNA: hsa-miR-199b-5p
